Organism: Aspergillus nidulans FGSC A4
Source: Gene Ontology annotations
Aspect: biological process
Evidence codes: IBA biological aspect of ancestor; IEA electronic annotation

Genes annotated directly (6):
- abd1 (mRNA (guanine-N7)-methyltransferase): involved in, IBA; IEA
- ANIA_04057 (RNA 5'-triphosphatase domain-containing protein): involved in, IBA
- ANIA_07473 (uncharacterized protein): involved in, IBA; IEA
- kin28 (TFIIH complex serine/threonine-protein kinase subunit KIN28): involved in, IEA
- spt4 (transcription elongation factor SPT4): involved in, IEA
- triA: involved in, IBA; IEA

GO term: 7-methylguanosine mRNA capping
The sequence of enzymatic reactions by which the mRNA 5' cap structure, an inverted 7-methylguanosine linked via a 5'-5' triphosphate bridge (m7G(5')ppp(5')X) to the first transcribed residue, is added to a nascent transcript. Additional methylation can occur on the ribose sugars of the first and second nucleotides adjacent to the m7G nRNA cap. These methylations are often referred to as N6,2'-O-dimethyladenosine (m6,2A) and N6,2'-O-dimethylguanosine (m6,2G), respectively.
Identifier: GO:0006370
Synonyms: 5' mRNA capping; 5'-end mRNA processing; mRNA capping
Parent terms: is a mRNA processing; is a 7-methylguanosine RNA capping
